Gene list: bradykinesia
Species: Mus musculus (genes given as human orthologs)
Database: Harmonizome dataset MPO Gene-Phenotype Associations
Description: Bradykinesia literally means slow movement, and is used clinically to denote a slowness in the execution of movement (in contrast to hypokinesia, which is used to refer to slowness in the initiation of movement). (Human Phenotype Ontology, HP_0002067)
Link: http://www.informatics.jax.org/searches/Phat.cgi?id=MP:0005156
Set type: phenotype
Association: gene-phenotype associations from phenotyping studies of knockout mice
Measurement: association by various assays depending on phenotype

Genes (27):
- TH (tyrosine hydroxylase)
- SLC18A2 (solute carrier family 18 member A2)
- PEX13 (peroxisomal biogenesis factor 13)
- CTSD (cathepsin D)
- FOXP3 (forkhead box P3)
- SYNGAP1 (synaptic Ras GTPase activating protein 1)
- LMNA (lamin A/C)
- DRD2 (dopamine receptor D2)
- SIX1 (SIX homeobox 1)
- SLC6A9 (solute carrier family 6 member 9)
- BCAT2 (branched chain amino acid transaminase 2)
- BAHCC1 (BAH domain and coiled-coil containing 1)
- CYP19A1 (cytochrome P450 family 19 subfamily A member 1)
- HTT (huntingtin)
- ADCY5 (adenylate cyclase 5)
- NTAN1 (N-terminal asparagine amidase)
- UBE3A (ubiquitin protein ligase E3A)
- FOXP2 (forkhead box P2)
- UNC79 (unc-79 subunit of NALCN channel complex)
- HTRA2 (HtrA serine peptidase 2)
- SPR (sepiapterin reductase)
- HEXB (hexosaminidase subunit beta)
- LTN1 (listerin E3 ubiquitin protein ligase 1)
- IREB2 (iron responsive element binding protein 2)
- PARK7 (Parkinsonism associated deglycase)
- ATP2A2 (ATPase sarcoplasmic/endoplasmic reticulum Ca2+ transporting 2)
- GLI2 (GLI family zinc finger 2)
